transitional one stage B cell differentiation (GO:0002333)
Mus musculus, miEAA, GO Annotations indirect mature

microRNAs (2):
mmu-miR-24-3p, mmu-miR-324-3p
